Organism: Mus musculus
Source: Gene Ontology annotations
Aspect: biological process
Evidence codes: IEA electronic annotation; IGI genetic interaction; IMP mutant phenotype; ISO sequence orthology; ISS sequence or structural similarity

Genes annotated directly (14):
- Bmp2 (bone morphogenetic protein 2): involved in, ISS; IEA; ISO
- Bmp7 (bone morphogenetic protein 7): involved in, ISS; IEA; ISO
- Fgfr1 (fibroblast growth factor receptor 1): acts upstream of or within, IGI with Fgfr2 (occurs in metanephric mesenchyme; results in acquisition of features of mesenchymal stem cell) PMID:16442091
- Fgfr2 (fibroblast growth factor receptor 2): acts upstream of or within, IGI with Fgfr1 (occurs in metanephric mesenchyme; results in acquisition of features of mesenchymal stem cell) PMID:16442091
- Foxc1 (forkhead box C1): acts upstream of or within, IMP PMID:9635428
- Hmga2 (high mobility group AT-hook 2): involved in, ISS; ISO
- Isl1 (ISL1 transcription factor, LIM/homeodomain): acts upstream of or within, IMP (occurs in pancreas primordium; results in acquisition of features of mesenchymal stem cell) PMID:9000074
- Nog (noggin): acts upstream of or within, IMP (occurs in male reproductive system; results in acquisition of features of mesenchymal stem cell) PMID:18028901 | involved in, ISO
- Plaur (plasminogen activator, urokinase receptor): involved in, ISO
- Six1 (sine oculis-related homeobox 1): involved in, IEA
- Six2 (sine oculis-related homeobox 2): involved in, IEA
- Tgfbr1 (transforming growth factor, beta receptor I): involved in, ISS
- Wwtr1 (WW domain containing transcription regulator 1): acts upstream of or within, IMP PMID:17636028
- Zfp64 (zinc finger protein 64): involved in, ISS; ISO

Further genes annotated to more specific terms (157):
Jag1, Dicer1, Sack1d, Gdnf, Edn1, Shh, Has2, Wnt16, Tgfbr3l, Fgf15, Gbx2, Gsc, Notch4, Wnt5a, Kitl, Otud5, Sox9, Tbx20, Foxc2, Tcof1, Ppp3r1, Radil, Smad4, Sema3f, Klhl12,
Phox2b, Chrd, Sox8, Bmpr1a, Mapk1, Tgfbr3, Vangl2, Cyp26c1, Wnt2, Sfrp1, Gja1, Polr1b, Aldh1a2, Efna1, Ankrd11, Tcf21, Loxl3, Efnb1, Fn1, Edn3, Ednrb, Sema3c, Tfap2a, Dlg5, Mapk3,
Eng, Ovol2, Osr1, Nrtn, Arb2a, Timp3, Sp6, Epb41l5, Loxl2, Tapt1, Sema3a, Tgfb2, Pdcd4, Gfap, Hif1a, Fbxl17, Erbb4, Kbtbd8, Gsk3b, Ddx17, Pef1, Kat8, Trip10, Pdcd6, Olfm1,
Snai1, Rbpj, Slc39a6, Akna, Hnrnpab, Mef2c, Ret, Rock1, Alx1, Rnf7, Tasor, Eomes, Smo, Hey2, Fgf8, Acvr1, Cdc42, Sema3d, Pitx2, Hand2, Tgfb1, Nolc1, Ednra, Fgf10, Rdh10,
Rflnb, Tmem100, Pax2, Msx2, Flna, Spry1, Tbx3, Tgfbr2, Cyp26a1, Wnt10a, Bcl2, Wnt11, Cdh2, Nrp2, Cul7, Sox10, Cfl1, Slc39a10, Tbx1, Pax6, Stat1, Zeb2, Notch1, Ncam1, Lrp6,
Amer1, Pax3, Lama5, Ddx5, Hey1, Rtn4, Nfatc1, Trim28, Adam15, Rbx1, Fbxo11, Mir452, Cited2, Ranbp3l, Ext1, Lef1, Coro1c, Kdm1a, Folr1, Heyl, Hes1, Spsb3, Snai2, Phactr4, Rock2,
Msx1, Frzb, Cul5, Wnt4, Nrp1, Twist1, Htr2b

GO term: mesenchymal cell differentiation
The process in which a relatively unspecialized cell acquires specialized features of a mesenchymal cell. A mesenchymal cell is a loosely associated cell that is part of the connective tissue in an organism. Mesenchymal cells give rise to more mature connective tissue cell types.
Identifier: GO:0048762
Parent terms: is a cell differentiation; part of mesenchyme development
Child terms with annotated genes: epithelial to mesenchymal transition (88); mesenchymal cell fate commitment (1); mesenchymal cell development (8); neural crest cell differentiation (82); mesenchymal cell differentiation involved in lung development (2); mesenchymal cell differentiation involved in kidney development (7); cardiac endothelial to mesenchymal transition (1); mesenchymal cell differentiation involved in bone development (3)
